# atrial heart septal defect 4

Organism: Danio rerio
Source: Alliance of Genome Resources disease annotations
Evidence codes: IEA electronic annotation

An atrial heart septal defect type 4 that has material basis in mutation in the TBX20 gene.

Associated genes (1):
- tbx20 (T-box transcription factor 20): implicated via orthology, IEA based on TBX20 (Hsa)

Identifier: DOID:0110109
Synonyms: ASD4; atrial septal defect 4; TBX20-related condition; TBX20-RELATED DISORDER
Parent terms: is a atrial heart septal defect; is a genetic disease
